microRNA set: ZNF665
Species: Homo sapiens
Database: miEAA, miRTarBase mature

microRNAs (94):
hsa-miR-302a-3p, hsa-miR-520g-3p, hsa-miR-17-5p, hsa-miR-526b-3p, hsa-miR-3194-5p, hsa-miR-6785-5p, hsa-miR-520h, hsa-miR-6843-3p, hsa-miR-548t-3p, hsa-miR-6808-5p, hsa-miR-302b-3p, hsa-miR-1827, hsa-miR-6780a-5p, hsa-miR-3689b-3p, hsa-miR-5589-5p, hsa-miR-520e-3p, hsa-miR-150-5p, hsa-miR-4728-5p, hsa-miR-3934-5p, hsa-miR-4768-3p, hsa-miR-7160-5p, hsa-miR-548aa, hsa-miR-6890-3p, hsa-miR-372-3p, hsa-miR-20a-5p,
hsa-miR-6893-5p, hsa-miR-769-5p, hsa-miR-4478, hsa-miR-764, hsa-miR-302d-3p, hsa-miR-7151-3p, hsa-miR-887-5p, hsa-miR-3929, hsa-miR-6848-3p, hsa-miR-519d-3p, hsa-miR-4701-5p, hsa-miR-6779-5p, hsa-miR-6506-5p, hsa-miR-6778-3p, hsa-miR-588, hsa-miR-6883-5p, hsa-miR-1304-3p, hsa-miR-149-3p, hsa-miR-20b-5p, hsa-miR-302c-3p, hsa-miR-4722-5p, hsa-miR-3689c, hsa-miR-106a-5p, hsa-miR-186-3p, hsa-miR-6849-3p,
hsa-miR-4435, hsa-miR-890, hsa-miR-6884-5p, hsa-miR-3663-5p, hsa-miR-7107-5p, hsa-miR-106b-5p, hsa-miR-512-3p, hsa-miR-4731-5p, hsa-miR-548as-3p, hsa-miR-1234-3p, hsa-miR-30b-3p, hsa-miR-4772-3p, hsa-miR-548s, hsa-miR-5690, hsa-miR-619-5p, hsa-miR-302e, hsa-miR-125a-3p, hsa-miR-3187-3p, hsa-miR-93-5p, hsa-miR-4485-5p, hsa-miR-6799-5p, hsa-miR-520d-3p, hsa-miR-548ap-3p, hsa-miR-3689a-3p, hsa-miR-520a-3p,
hsa-miR-6788-5p, hsa-miR-4438, hsa-miR-30c-1-3p, hsa-miR-548ay-3p, hsa-miR-548at-3p, hsa-miR-520c-3p, hsa-miR-7977, hsa-miR-520b-3p, hsa-miR-940, hsa-miR-30c-2-3p, hsa-miR-6504-3p, hsa-miR-485-5p, hsa-miR-7106-5p, hsa-miR-1273h-5p, hsa-miR-4649-3p, hsa-miR-5089-5p, hsa-miR-373-3p, hsa-miR-665, hsa-miR-4695-3p
